HHF2
Saccharomyces cerevisiae, YeastEnrichr library PPI Hubs BioGRID 2018

Set type: interaction partners of the named gene

Genes (398):
ABF1, ABF2, ACC1, AI1, AKL1, ALK1, AME1, APL5, APL6, APM3, APN1, ARO1, ARP2, ARP7, ARP9, ASE1, ASF1, ASF1B, ASG1, ATG2, ATG26, ATG42, AZF1, BCP1, BDF1,
BDF2, BDP1, BEM2, BFR1, BMS1, BNR1, BOI2, BRE5, BRF1, BRR2, BUR6, CAC2, CAF20, CBF5, CCR4, CCT2, CCT3, CCT5, CDC28, CDC31, CDC33, CDC39, CDC53, CDC55, CDC73,
CEG1, CHC1, CHD1, CIN8, CKA1, CKA2, CKB1, CKB2, CKS1, CLA4, CMR1, CPR1, CRZ1, CSE2, CSE4, CYR1, DHH1, DIG1, DNM1, DOT1, EAF1, ECM21, EIS1, ENP2, EPL1,
ERP1, ESA1, ETT1, EXO5, FAA4, FAB1, FHL1, FKS3, FOB1, FPR4, FUN12, GAR1, GCD11, GCD6, GCN20, GCN5, GDE1, GGA2, GIC1, GIS2, HAT1, HAT2, HEK2, HEL1, HEL2,
HHF1, HHF2, HHO1, HHT1, HHT2, HIF1, HIR1, HIS3, HMI1, HMO1, HMT1, HOS3, HPC2, HRP1, HSM3, HST3, HTA1, HTA2, HTB1, HTB2, HTL1, HTZ1, ICS2, IES1, IGO1,
IKI3, IMD4, INO80, IOC2, IOC3, IOC4, IRC20, IRC5, ISW1, ISW2, ITC1, JHD1, JIP5, KAP123, KIN1, KRE33, KRI1, KRR1, LDB7, LEO1, LYS20, MAE1, MAK21, MAM33, MCM2,
MCM4, MDS3, MED1, MED7, MED8, MIP1, MNN9, MOT1, MOT3, MPH1, MPT5, MRP7, MRPL10, MRPL13, MRPL17, MRPL35, MRPL36, MRPL7, MRX6, MSH6, MSI1, MTC1, MYO4, NAB2, NAM7,
NCB2, NET1, NHP6A, NHP6B, NIP1, NMA111, NPL3, NPL6, NSI1, NTO1, NUC1, OKP1, ORC1, ORC3, ORC4, ORC5, PAA1, PAL1, PAN1, PAP2, PCA1, PDB1, PDP3, PDR1, PDR11,
PEP5, PIM1, POB3, PPN1, PRE10, PRP39, PRP8, PSE1, PSH1, PSP2, PUF2, PUF3, PWP2, RAD23, RAD27, RAD4, RAD52, RAD53, RAP1, RCL1, REF2, REG1, RET1, RFA1, RFA2,
RFA3, RFC1, RFC2, RFC3, RFC4, RFC5, RFX1, RGC1, RGR1, RGT1, RIF1, RIM1, RLF2, RLP7, RNA14, RPA135, RPA190, RPA43, RPA49, RPB10, RPB5, RPB8, RPC10, RPC11, RPC17,
RPC25, RPC31, RPC34, RPC37, RPC40, RPC53, RPC82, RPD3, RPF2, RPH1, RPN1, RPO21, RPO26, RPO31, RQC2, RRN10, RRN5, RRN9, RSC1, RSC2, RSC3, RSC30, RSC4, RSC58, RSC6,
RSC8, RSC9, RSE1, RSP5, RTG2, RTG3, RTT101, RTT102, RTT106, RTT109, RVB1, RVB2, RVS161, RXT2, SAS2, SCM3, SDA1, SEC1, SEC3, SET2, SET3, SET5, SFH1, SGM1, SIN3,
SIP5, SIR2, SIR3, SIR4, SKO1, SKT5, SLA1, SLF1, SMC3, SNF11, SNF12, SNF2, SNF5, SNF6, SNR128, SNR17A, SNR17B, SNR24, SNR30, SNR35, SNR37, SNR4, SNT2, SNU114, SNX41,
SOK1, SPB4, SPC110, SPC29, SPT16, SPT7, SRB2, SRB5, SRM1, SRO9, SRP40, SSD1, SSF1, STB4, STE6, STH1, SUB2, SUI2, SUM1, SVF1, SWI1, SWI3, SWI5, SWP82, TAE1,
TAF1, TAF14, TAO3, TDP1, TFC3, TFC6, TFC8, TIF34, TIF35, TIF4631, TOA2, TOF2, TOM1, TOP1, TOP2, TOR1, TRI1, TUM1, UAF30, UBP3, ULP1, UME1, UME6, UPC2, UTP22,
VID27, VIP1, VPS13, VPS75, XRN1, YAP1, YAP1801, YGL039W, YGR130C, YJL113W, YKU70, YKU80, YLR278C, YMR050C, YMR114C, YNG1, YNK1, YOR142W-B, YPK2, YPL150W, YTA7, ZDS1, ZIP1
